Organism: Danio rerio
Source: Gene Ontology annotations
Aspect: biological process
Evidence codes: IBA biological aspect of ancestor; IDA direct assay; IEA electronic annotation; IMP mutant phenotype

Genes annotated directly (3):
- alk (ALK receptor tyrosine kinase): involved in, IMP PMID:23667670
- lamtor1 (late endosomal/lysosomal adaptor, MAPK and MTOR activator 1): involved in, IEA; IBA
- paqr7b (progestin and adipoQ receptor family member VII, b): involved in, IDA PMID:16899559

Genes annotated directly: involved in, IBA (21):
- akap13b (A-kinase anchoring protein 13b)
- avpi1 (arginine vasopressin induced 1)
- bcar3 (BCAR3 adaptor protein, NSP family member)
- erbb3a (erb-b2 receptor tyrosine kinase 3a)
- fgf16 (fibroblast growth factor 16)
- fgf17 (fibroblast growth factor 17)
- fgf19 (fibroblast growth factor 19)
- fgf1a (fibroblast growth factor 1a)
- fgf3 (fibroblast growth factor 3)
- fgf8a (fibroblast growth factor 8a)
- fgf8b (fibroblast growth factor 8b)
- fgfr1a (fibroblast growth factor receptor 1a)
- fgfr1b (fibroblast growth factor receptor 1b)
- fgfr2 (fibroblast growth factor receptor 2)
- fgfr3 (fibroblast growth factor receptor 3)
- flt4 (fms related receptor tyrosine kinase 4)
- igf1rb (insulin like growth factor 1b receptor)
- il11a (interleukin 11a)
- il11b (interleukin 11b)
- si:ch73-383l1.1 (si:ch73-383l1.1)
- tek (TEK tyrosine kinase, endothelial)

Genes annotated directly: involved in, IEA (4):
cart1, cart3, map3k7, si:ch211-191i18.4

Genes annotated directly: involved in, IBA; IEA (4):
gpr37l1a, gpr37b, gpr37l1b, gpr37a

Further genes annotated to more specific terms (34):
garem1, gadd45aa, axin1, f2rl1.2, c5ar1, taok2b, ern2, cd44b, sh3rf1, tnfrsf19, cd44a, dstyk, taok1b, cds1, map2k6, pdgfaa, fgfr4, alkal1, pdgfc, alkal2b, rell1, pde8b, sh3rf2, arrb2a, pde8a,
pdgfbb, edar, klhdc10, wnt7ba, wnt7ab, ankrd6b, apela, gper1, gpr183a

GO term: positive regulation of MAPK cascade
Any process that activates or increases the frequency, rate or extent of signal transduction mediated by the MAPK cascade.
Identifier: GO:0043410
Synonyms: positive regulation of MAP kinase cascade; positive regulation of MAP kinase kinase kinase cascade; positive regulation of MAPKKK cascade; positive regulation of mitogen activated protein kinase kinase kinase cascade; positive regulation of mitogen-activated protein kinase cascade; positive regulation of mitogen-activated protein kinase kinase kinase cascade
Parent terms: is a regulation of MAPK cascade; is a positive regulation of intracellular signal transduction
Regulates: positively regulates MAPK cascade
Child terms with annotated genes: positive regulation of stress-activated MAPK cascade (3); positive regulation of MAP kinase activity (1); positive regulation of JNK cascade (12); positive regulation of ERK1 and ERK2 cascade (19); positive regulation of ERK5 cascade (2); positive regulation of p38MAPK cascade (3)
